Organism: Drosophila melanogaster
Source: Gene Ontology annotations
Aspect: molecular function
Evidence codes: IEA electronic annotation; ISS sequence or structural similarity

Genes annotated directly (2):
- CG30392 (uncharacterized protein): enables, IEA
- CG6299 (uncharacterized protein): enables, IEA

Genes annotated directly: enables, ISS (9):
CG1902 CG31636 CG12926 CG33965 CG30339 CG10301 CG33966 CG33514 CG10300

Further genes annotated to more specific terms (20):
- IPIP (Inositol phosphatase interacting protein)
- rdgB (retinal degeneration B)
- GramD1B (GRAM domain containing 1B)
- Orp8 (Oxysterol-binding protein-related protein 8)
- CG13893 (uncharacterized protein)
- slmo (slowmo)
- Start1 (Start1)
- Npc2a (Niemann-Pick type C-2a)
- cert
- prel (preli-like)
- Osbp (Oxysterol binding protein)
- rdgBbeta (rdgBbeta)
- Vps13 (Vacuolar protein sorting 13)
- CG11069 (uncharacterized protein)
- CG6565 (uncharacterized protein)
- Vps13D (Vacuolar protein sorting 13D)
- CG32407 (uncharacterized protein)
- Mtp
- vib (vibrator)
- CG32485 (uncharacterized protein)

GO term: lipid transfer activity
Removes a lipid from a membrane or a monolayer lipid particle, transports it through the aqueous phase while protected in a hydrophobic pocket, and brings it to an acceptor membrane or lipid particle. This results in intermembrane transfer of lipids.
Identifier: GO:0120013
Synonyms: intermembrane lipid transfer activity
Parent terms: is a transporter activity; is a lipid carrier activity
Child terms with annotated genes: phosphatidylinositol transfer activity (6); phospholipid transfer activity (10); sterol transfer activity (5); sphingolipid transfer activity (4); lipid exchange activity (1)
